Gene set: PAX2 human tf ARCHS4 coexpression
Species: Homo sapiens
Database: Enrichr library ARCHS4 TFs Coexp
Set type: genes whose expression correlates most with the named gene across public RNA-seq samples
Resource: http://amp.pharm.mssm.edu/archs4

Genes (299):
C20orf141, RBP5, RP4-816N1.8, TEX38, TRIM42, GOLGA6L5P, SLC6A5, C10orf62, STPG3, RP11-100G15.12, CCDC54, IGSF9, RP11-526D8.7, SPEM2, GOLGA8O, TMEM52B, RP11-823P9.3, GGN, HOXD4, HOMER2P2, MEX3D, TMPRSS4, VN1R32P, RP11-403F21.4, GOLGA6L10,
GOLGA8F, UBQLN3, CCDC196, SPATA3, SMCP, CLCNKB, KCNJ16, CYP11B1, PRSS58, AC000095.12, LRP2, ATP6V0A4, RP11-261C10.7, PCSK4, TSSK1B, GOLGA6L2, TMEM191B, ENPP3, SPATA31C1, CUBN, KCNJ1, GARIN4, AC005077.14, RERE, ODF2,
SPATA32, TPPP2, BRPF3, EVX2, GOLGA6L6, DNAJB3P, SPATC1, TXNDC2, CCDC63, ZBTB47, ANKRD13B, GARIN2, PHF2, RP11-974F13.5, GOLGA8K, POU2AF1, TSSK6, PRR30, AIF1L, CST13P, RP11-160C18.2, SEPTIN4, NSUN4, ACTRT2, UBL4B,
GOLGA8T, TMEM72, AXDND1, MS4A14, DRICH1, SLC6A13, RTP5, MEX3B, SORBS3, CH507-42P11.2, RNF148, RP11-483E23.2, SPATA31F1, RP11-798K23.3, TBC1D26, RP11-613H2.1, GOLGA6D, AQP2, RP11-727F15.14, RP11-848G14.5, RP11-24M17.5, CAPZA3, HOMER2P1, RP11-91K8.4, FLRT2,
KIRREL1, TBC1D3P2, CTB-134H23.2, HLA-F, TMCO5A, RP11-274B21.2, CCDC185, TBC1D29P, RP11-266L9.3, GOLGA6L3P, GOLGA2P6, DNAJB8, TSSK2, FNDC8, ASPDH, FAM153A, SLC22A12, PTH1R, C16orf82, RP11-402G3.5, RGPD3, KIF2B, RNASEH1P2, NPIPB4, CYS1,
GOLGA6L22, RP11-114H24.2, BCAM, AL121578.7, CLEC18C, RP13-254B10.1, AC130709.1, RP11-1379J22.7, RP11-1023L17.2, U51561.1, HSD11B2, AGTR2, FSCB, CTA-246H3.8, RNF151, HOXB6, TNP1, SLC12A3, HOXC4, SLC22A8, HLA-V, HOXB5, RP11-578F21.4, C22orf46P, SMKR1,
RP11-294C11.11, DUSP21, OR2H1, TRABD2B, SPDYE10, FAM187B, NPHS2, GOLGA6L7, GOLGA6C, HOXB9, ZNF513, TCP11, C21orf140, SOX30, ACKR5, CBY2, MECOM, P4HA2, C20orf173, RP11-98J23.1, HOXB8, C10orf120, GOLGA6L9, GTF2IP20, SPATA31A1,
SLC17A3, CDK11A, SBK1, UBE2U, CCDC187, DCAF1, FSCN1P1, ANKRD53, SPEM1, AP2A1, PGK2, MST1L, RP11-384K6.6, SPATA31D4, UGT3A1, GOLGA6B, FREM1, TBC1D3B, CALR3, COL4A4, RP11-104H15.12, TBC1D3G, CRISP2, C3orf22, EIF4BP8,
IQCF4P, ZMYND15, TCF21, SPATA31E1, GOLGA6L17P, RP5-860F19.8, TEX44, PTK7, PPP1R2C, UMOD, SALL1, CIMAP1D, TSKS, HSPA1L, EVX1, TTLL8, MYH7B, GARIN3, SLC4A9, SLC12A1, SPATA31C2, TNP2, ETNK2, TBC1D3P1, HOXB3,
HCN4, GIGYF2, OXCT2P1, ACSBG2, HOXD10, HNRNPLP2, PRM3, BPIFA3, SPATA31D5P, SPATA31F2P, RP11-244K5.6, LELP1, GARIN6, ACTL7A, TBATA, CCDC188, CCDC136, ADAMTS15, KIF12, SLC17A1, GTF2IP12, ZDHHC19, H1-9P, TEKT5, CLK2P1,
ODF1, PAX8, ACTL7B, OR7E101P, SLC13A3, AKAP1, GARIN1B, ADAP1, RP11-566K19.5, HOXD8, MROH5, SLC6A10P, SPACA4, SLFNL1, SLC22A6, SRRM5, CFAP144P1, HOXD9, LMNTD2, SLC34A1, AC009336.19, TBC1D28, GARIN5B, OXCT2, TRIM17,
ZSWIM9, TMEM191A, ADAM6, PHF1, FAM238B, GARIN1A, ELOA2, C11orf42, NPHS1, TMCO5B, RP11-404K5.2, SLC35G6, RP11-457D20.2, NPIPB6, SPPL2C, PRM2, PKHD1, H1-7, ANKRD30BP3, MROH7, RP11-486O13.5, DUSP15, HOXD3, TMEM191C
